Organism: Macaca mulatta
Source: Gene Ontology annotations
Aspect: biological process
Evidence codes: IEA electronic annotation; ISS sequence or structural similarity

Genes annotated directly (3):
- ABCA3 (ATP binding cassette subfamily A member 3): involved in, IEA
- APOA1 (apolipoprotein A1): involved in, IEA; ISS
- APOE (apolipoprotein E): involved in, IEA

GO term: positive regulation of phospholipid efflux
Any process that activates or increases the frequency, rate or extent of phospholipid efflux.
Identifier: GO:1902995
Synonyms: positive regulation of phospholipid export; up regulation of phospholipid efflux; up regulation of phospholipid export; up-regulation of phospholipid efflux; up-regulation of phospholipid export; upregulation of phospholipid efflux
Parent terms: is a regulation of phospholipid efflux; is a positive regulation of phospholipid transport
Regulates: positively regulates phospholipid efflux
